EZH1 (enhancer of zeste 1 polycomb repressive complex 2 subunit)
Homo sapiens, ChIP-Atlas target genes

Method: ChIP-seq peaks within 1 kb of the transcription start site, averaged over public experiments; at most 1,000 genes are listed

Genes ranked by mean peak score (617):
MTRNR2L2, MTRNR2L8, RGPD2, RGPD1, MTRNR2L9, EEF1A1, PGK1, RABEP1, MTRNR2L10, KLF1, WDR74, KMT5B, NFE2, LTA4H, ZNG1E, ZNG1C, ZNG1F, H1-3, H1-2, NAT10, TBL3, EIF4A3, CALM2, DPP9, PWP1,
ZNG1A, H3C2, TIA1, NCOA7, H4C15, H4C14, HSPA6, METTL26, PARP2, USPL1, HMGB1, H4C12, CALM1, NUP214, PRMT5, KHDRBS1, H4C11, H1-4, TRMT61B, H2BC11, H2AC11, H2BC12, H2AC12, POLR3E, H2BC21,
H2AC21, H2AC20, RPL5, H3C13, H2BC18, ACAD9, FTH1, RAB18, UTP15, ANKRA2, ZNG1B, NUP153, H2BC13, H2AC13, MRPL54, POLDIP3, GTPBP10, FRA10AC1, RSRP1, RPLP1, AP2B1, H3C3, SACM1L, H2BC14, H2AC14,
POLR2J3, H1-5, HNRNPH1, THUMPD3, H3C15, H3C14, NOC4L, HBB, DDX51, MAGOHB, RPS16, SPATC1L, MED4, UBE4A, PTTG1IP, RPL37A, CCNT2, NOTCH2NLC, RNF141, PHIP, KNL1, RPL30, TFRC, BCAR3, RPL8,
HBG2, LDHA, NOTCH2, H4C8, GTF2A1, MECR, RPL26L1, ASNSD1, ASDURF, ZNF839, H3-7, RPS15, MAT2A, SCFD1, HNRNPAB, H3C4, POLG, RNASE4, ANG, SSNA1, ANAPC2, SRSF1, SHF, NOTCH2NLB, H4C6,
MOK, FAM227B, DTWD1, UBC, ZNF451, SRSF2, MFSD11, GPAM, XRCC2, ID2, RFC1, H4C3, H2AC19, H2AC18, SRSF7, RPS6, CYP4F11, NXF1, ZCCHC4, ATP5MC2, MAD2L1, LRRC37A3, PPEF1, FRG1, TCF4,
OR2L13, H3C1, RPL26, ZC3H6, CHMP1B, IER5, H3-3B, ABT1, HBS1L, HBA2, ANAPC10, ABCE1, SIRT4, RAD21, OGT, ILF2, HMGN4, SKAP2, SCAF11, FTL, FAM133B, RPS29, ADI1, ENOSF1, CWC25,
ALOXE3, DYNLT2, SRSF6, ERMARD, TEX19, FAM53C, CDC25C, KLHL12, UBB, SF3B1, HBA1, RPLP2, CHMP7, CFAP418, JUNB, STX18, RPS20, H3C7, USP45, RFXAP, NUP133, NOL10, H4C2, PGBD4, GZF1,
EMC7, DSN1, TPT1, RPS11, PAFAH2, H3C10, H2BC17, H2AC17, AATF, TRA2A, PITPNB, OTUD3, NABP1, POMZP3, CD302, RPL32, RPS12, CCDC107, CMTR1, CYB5R4, MTF2, TUBD1, RPS6KB1, ZNF425, ZNF398,
EIF1, COA6, ZBTB49, LYAR, H2BC8, H2AC8, CCNL1, RBM15B, NOTCH2NLA, EIF5A, EIF4G2, SCNM1, LYSMD1, EID2B, RPL28, RPS27, RPL13, H2BC5, CSRNP2, ZNF84, POLR2H, FBXW7, EXOSC9, SMIM10L1, PRH1-TAS2R14,
NFX1, MSL2, KANK1, DDX18, NDUFS7, HBG1, TMEM208, FBXL9P, RPS19, PINX1, MTPN, LUZP6, KDM8, ZNF302, ERI1, LSM11, WDHD1, SOCS4, RPL37, FAM220A, XRCC5, EGR1, SLC36A1, FAU, THOC1,
NAGK, UBN2, RPS23, MAN1B1, DAD1, ATP6AP1L, VTA1, VRK2, PAXBP1, NMBR, WDR4, CSNK1A1, UBE2Q1, C10orf88, SART1, GTF2H3, EIF2B1, CD2BP2, C12orf57, POLR2J2, EIF3K, TATDN3, PBX3, NSL1, MRPL45,
H1-10, RANBP3, H3C8, SLC3A2, COPS7B, ZBED4, TOB1, RAB11A, LAMP1, CAMK2D, TRAM1, SEC23B, ZNF277, SF3A3, KRABD2, GTF2H2C_2, GTF2H2, DOCK4, CDC37L1, LIAT1, APC, TIMM21, FBXO15, CD1A, ZC3H18,
XPA, AFG2B, SMARCA5, RBM12B, NCBP3, GATM, FAF2, ZNF576, SH3YL1, MRPL44, IRGQ, GJC1, B4GAT1, ACP1, USP17L8, NOB1, C1orf74, AFF1, MRPS18C, HELQ, FBXO31, ESCO1, WDR62, TSSC4, THAP8,
ATG5, ANO10, ABHD5, SDHB, ICE2, FIP1L1, CLN3, RTN3, ASXL2, ZNF518A, UBAP2L, DEDD2, LTAP1, HINT1, EIF4A2, EIF3E, RAD23A, BTRC, ZBTB4, POLR2A, MYLIP, SYNRG, RCC1, NOLC1, DDX41,
DCT, RACK1, SNRNP70, RAB5A, HILPDA, EFHB, DNAJA1, APTX, PREB, FITM2, BORCS5, VPS29, TRMT44, SPG11, RAD9B, PRAME, DCP1A, CCDC86, ACOX3, TXNDC9, SARAF, OCIAD1, EIF5B, WWOX, TMEM87A,
RTCA, MAPKAPK5, GANC, ZC3H3, TRIM37, UQCC4, SGO1, H4C13, H3C11, FEM1A, RPRD1A, IFNAR1, DNAJC25-GNG10, DNAJC25, CIRBP, AIRIM, VAMP1, SEC31A, SLC60A2, DHDDS, TMX1, THAP12, GVQW3, GTF2H2C, COPS8,
ANKRD36C, ABCF2, USP35, SMIM14, NRBF2, KCTD21, HNRNPA2B1, ERCC5, CTNNB1, COX18, CITED2, CCDC15, CBX3, THOC5, MRM3, IQSEC3, GLOD4, TUBA1C, TFAM, RB1, PRKAG1, PARK7, FOXJ3, ATG7, ABCF3,
EFCAB13, WASHC5, TXNDC11, S100A6, NSMCE2, LATS1, GSTA4, TMEM250, RBM12, IPO11, ING4, EIF4B, CPNE1, CDK11A, ATP6V1G1, ANKRD36, SLC35A5, RNMT, PTPN23, GNAS, MIMS1, ATG3, SLC35A4, RAD54L2, PPP6R1,
GTF2B, CDK4, APBB3, OARD1, NFYA, KMT2A, EIF2S1, ATP6V1D, ZKSCAN2, SAYSD1, RPS6KB2, KIFAP3, USO1, UBE3C, SLC1A5, KMT2D, CRKL, COMMD1, CCT4, RAB14, PSIP1, GSN, ZNF554, ZFAND5, SAP30,
PPP1R12B, ETFDH, CDK11B, C4orf46, TRAF6, RAG1, HDAC4, GPSM2, VPS8, TAOK2, ST3GAL3, POR, GTF2A2, FAM171B, ODAD1, ZNF12, TSFM, TMX4, SDHAF3, MAZ, ARHGDIB, ZNF286A, TOB2, SPAST, PEX3,
ADAT2, ZMPSTE24, ZFPL1, USP17L5, USP17L30, USP17L29, USP17L28, USP17L27, USP17L26, USP17L25, USP17L24, UQCR11, TNKS2, SYCE2, SRSF3, NUP42, NDUFC1, NAA15, MRPL40, HIRA, EIF4A1, CDCA5, AKIRIN2, AIF1L, ADPGK,
RNF139, OTULIN, SAE1, RLF, MKS1, LSM2, RNPS1, PCTP, MTRES1, ARL15, SATB1, RCBTB2, BCLAF1, ANKAR, VCPKMT, TIGD6, MON2, MICU2, ILF3, IFFO2, HMGXB3, H4C9, GOPC, ERLIN2, FAM156B,
FAM156A, ENTPD5, BBOF1, TRIAP1, PPP2CA, LHX6, FBXO22, ADNP, WDFY2, STK4, MRPL55, CATSPERG, SIRT6, OMA1, EYA3, DPY19L4, DAB1, ANKRD24, SAMHD1, EIF3D, UQCRH, PGAM1, LRRC41, ATP6V1C1, UBL7,
NUF2, MAP2K7, FNDC3A, ABCA3, SUMF2, PTPN4, LRCH3, FBXW2, PPP6R3, ARMC2, PIGF, DIPK2A, CRIPT, SLC30A6, GABPA, ATP5PF, CDKN2A
